Organism: Drosophila melanogaster
Source: Gene Ontology annotations
Aspect: biological process
Evidence codes: IMP mutant phenotype

Genes annotated directly (2):
- TER94 (Transitional endoplasmic reticulum 94): involved in, IMP PMID:33479240
- Svip (small VCP interacting protein): involved in, IMP PMID:33479240

GO term: lysosomal membrane organization
A process that is carried out at the cellular level which results in the assembly, arrangement of constituent parts, or disassembly of a lysosomal membrane. A lysosomal membrane is the lipid bilayer surrounding the lysosome and separating its contents from the cell cytoplasm.
Identifier: GO:0097212
Synonyms: lysosomal membrane organisation; lysosome membrane organization
Parent terms: is a membrane organization; part of lysosome organization
